columnar/cuboidal epithelial cell, pancreas
Homo sapiens, Human Reference Atlas ASCT+B tables

Located in: Intercalated duct
Organ: pancreas

Gene markers (1):
Carbonic anhydrase 2
